Organism: Schizosaccharomyces pombe
Source: Gene Ontology annotations
Aspect: biological process
Evidence codes: EXP inferred from experiment; IBA biological aspect of ancestor; IDA direct assay; IEA electronic annotation; IGI genetic interaction; IMP mutant phenotype; NAS non-traceable author statement

Genes annotated directly (14):
- chp1: involved in, EXP PMID:19362535; IBA
- clr3 (class 2 histone deacetylase Clr3): involved in, NAS PMID:17289569
- clr1 (SHREC complex intermodule linker subunit Clr1): involved in, NAS PMID:17289569
- hht3 (histone H3 h3.3): involved in, EXP PMID:19362535
- rik1 (CLRC ubiquitin ligase complex WD repeat protein Rik1): involved in, IMP PMID:12928332
- mit1 (SHREC complex ATP-dependent chromatin remodeller Mit1): involved in, NAS PMID:17289569
- hht1 (histone H3 h3.1): involved in, EXP PMID:19362535
- sir2 (histone deacetylase, Sirtuin family, NAD-dependent Sir2): involved in, IMP PMID:15545655; EXP PMID:23771057
- swi6: involved in, IDA PMID:11780129; IBA
- clr2 (SHREC complex subunit Clr2): involved in, NAS PMID:17289569; IEA
- mst2 (histone acetyltransferase Mst2): involved in, IGI with dcr1 PMID:21289066; IEA
- hht2 (histone H3 h3.2): involved in, EXP PMID:19362535
- chp2: involved in, IDA PMID:18809570; IBA
- tas3 (RITS complex subunit 3): involved in, IMP PMID:26438724

Genes annotated directly: involved in, IBA (9):
clr6, fft1, fft2, fft3, hta1, hta2, pht1, snf21, snf22

Complexes and other annotated entities (1):
- Snf2/HDAC repressor complex: involved in, NAS PMID:17289569

Further genes annotated to more specific terms (63):
aes1 ago1 arb1 arb2 ash2 atf1 bdf2 cdc20 cid12 clr4 clr5 cul4 cwf10 dcr1 dsh1 epe1 ers1 hat1 hrr1 hst2 hst4 iss1 iss10 leo1 lid2
lsd1 lsd2 mmi1 mtl1 nrl1 paf1 pcr1 phf1 phf2 php3 php5 pob3 prp10 prp39 pst1 rad25 raf1 raf2 rbx1 rdp1 red1 rpb2 rrp8 rsc7 sdc1
seb1 set1 sfh1 sgf73 shg1 spf1 SPOM_SPAC4H3.06 spt16 stc1 swd1 swd2 swd3 tri1

GO term: heterochromatin formation
An epigenetic gene silencing mechanism in which chromatin is compacted into heterochromatin, resulting in a chromatin conformation refractory to transcription. This process starts with heterochromatin nucleation, its spreading, and ends with heterochromatin boundary formation.
Identifier: GO:0031507
Synonyms: chromatin silencing; chromatin-mediated silencing; establishment of heterochromatin architecture; heterochromatin assembly
Parent terms: is a cellular component assembly; is a negative regulation of gene expression, epigenetic; is a heterochromatin organization
Child terms with annotated genes: regulatory ncRNA-mediated heterochromatin formation (32); heterochromatin boundary formation (16); facultative heterochromatin formation (18); constitutive heterochromatin formation (59)
